Organism: Homo sapiens
Source: Enrichr library DepMap CRISPR GeneDependency CellLines 2023
Set type: genes whose CRISPR knockout reduces the fitness of a cancer cell line
Resource: https://depmap.org/

Genes (484):
AARS2, AASDHPPT, ACTR1B, ADAT2, ADAT3, ADSS2, AHCYL1, AIFM1, ALG10B, ALX3, AMY2A, ANKRD39, ANKRD49, ANP32E, ANXA9, AQP7, ARF1, ARHGAP11A, ARID2, ARID4B, ARMC5, ASPM, ASS1, ATIC, ATP1B3,
ATP23, ATP2B1, ATP5ME, ATP5MG, ATP5PF, ATRN, ATXN10, BAP1, BCS1L, BIRC6, BLTP2, BTAF1, C18ORF21, C1D, C1orf162, C1QBP, CA5A, CABIN1, CAD, CAND1, CARM1, CARS2, CCDC142, CCDC6, CCDC74B,
CCNB1IP1, CCNE1, CCNF, CCNT1, CD2BP2, CDC25B, CDC42EP2, CDC42SE1, CDH24, CDIN1, CEBPA, CEP55, CHCHD3, CHCHD5, CHTF8, CIAO2A, CIT, CKS2, CLCC1, CLTCL1, CMIP, CNN2, CNTNAP3, CNTNAP3B, COA6,
COA7, COASY, COG6, COG7, COX10, COX5B, COX6B1, COXFA4, CRACDL, CSH2, CTC1, CTDNEP1, CUL2, CWC25, CXCL2, CYC1, DARS2, DAXX, DCAF15, DCPS, DDA1, DDI2, DDN, DET1, DHODH,
DHX30, DLD, DLST, DPH1, DPH2, DRAP1, DSCC1, DSTN, DUXA, DYNC1LI2, E2F3, EARS2, ECSIT, EEF1E1, EIF2AK4, EIF5AL1, ENO1, ENSA, ERCC6L, EXOC2, EXOC8, FAHD2A, FAHD2B, FAM50A, FARS2,
FASN, FASTKD5, FLII, FPGS, FRG2C, FZR1, GART, GATB, GCN1, GDF1, GET1, GET4, GFM1, GFM2, GGCX, GJA3, GMNN, GOLGA6L6, GOLGA8N, GOLGA8R, GON4L, GOT2, GPAT2, GPATCH1, GTF3C6,
H2AC21, H2AC7, H2AC8, H2BC18, H2BC3, H3C1, H3C4, HAPLN2, HAPSTR1, HEATR3, HEMK2, HK2, HNRNPA1, HNRNPA1L2, HSD17B10, HSD3B1, HSPA14, ICE2, IDH3A, IL6ST, IMMT, IMPDH2, INHBE, INTS14, IPO5,
IPPK, ISCA1, ISYNA1, ITGAV, ITGB5, ITPA, KAT2A, KATNB1, KDM8, KEAP1, KGD4, KIAA1143, KIAA2013, KIF14, KPNA2, KRAS, KRTAP10-9, KRTAP5-3, KRTCAP2, LAMTOR1, LAMTOR4, LARS2, LDB1, LEMD2, LENG8,
LGALS9, LGALS9B, LLPH, LRRC37A2, LSM12, LST1, LYSMD1, MALL, MAP2K3, MAP3K2, MAPK14, MAPKAP1, MAPRE1, MARCHF5, MCMBP, MDH2, MED15, MED24, METTL15, METTL17, MGAT1, MGRN1, MICOS10, MICOS13, MIOS,
MIX23, MMACHC, MPHOSPH6, MPV17L2, MRE11, MRPL11, MRPL12, MRPL16, MRPL17, MRPL2, MRPL20, MRPL22, MRPL23, MRPL24, MRPL28, MRPL40, MRPL46, MRPL47, MRPL48, MRPL50, MRPL54, MRPL9, MRPS15, MRPS17, MRPS18B,
MRPS2, MRPS25, MRPS26, MRPS27, MRPS31, MRPS33, MRPS35, MRPS6, MRPS7, MRPS9, MT2A, MTHFD1, MTMR3, MTMR4, MTR, MYBL2, MZT2A, MZT2B, NAA38, NABP2, NARS2, NASP, NCKAP1, NCOA4, NDE1,
NDUFA10, NDUFA2, NDUFA8, NDUFB6, NDUFB8, NDUFS1, NDUFS2, NDUFV1, NFE2L1, NFRKB, NGLY1, NIPBL, NME2, NME6, NSMCE1, NSUN4, NUDT16L1, NUP35, NUP58, NUTM2A, OLA1, OR11H4, OR4C46, OR4K1, OR4N2,
OR6C6, ORC3, OSER1, OSM, OST4, OXSM, PAXIP1, PDCD5, PDCD6, PDCD6IP, PDCL3, PDGFRA, PFAS, PHF12, PIK3CA, PINX1, PLEKHM1, PMM2, PMVK, PNISR, PNKP, POGZ, POLG, POLQ, POLR1G,
POM121, POT1, POTEF, POTEH, PPA2, PPP6C, PRADC1, PRAMEF18, PRDM10, PRDX2, PRORP, PRPF39, PRUNE1, PSMB11, PSMG1, PTBP1, PTCD1, PTK2, PTMS, PTP4A1, PTP4A2, QRSL1, RAB10, RAB7A, RABL2A,
RALA, RANBP1, RARS2, RBIS, RBSN, RCC1L, RCOR1, REV1, REXO2, RFX8, RGPD4, RHOC, RHOF, RICTOR, RNF11, RNF123, RNF40, RPP25L, RPUSD4, RRAGA, RRP36, RSAD1, RSPH9, SAMD4B, SCNM1,
SCRN2, SDHA, SDHB, SGO2, SHMT1, SHOC2, SINHCAF, SLC20A1, SLC25A1, SLC25A26, SLC25A5, SLC2A1, SLC35A1, SLC38A2, SLC39A10, SLC3A2, SLC4A7, SLC6A8, SLC7A1, SMARCA4, SMIM7, SMPD4, SNRNP48, SOWAHC, SPAG5,
SPATA31A7, SPCS1, SPINT1, SPNS1, SRD5A3, SSBP1, SSBP3, SSBP4, ST6GAL2, STAG2, STAMBP, STARD7, STEEP1, STN1, STRIP1, STT3A, SUZ12, TADA3, TAF13, TAF1D, TBC1D28, TDP2, TEKT4, TEN1, THOC6,
TKT, TLCD1, TMX2, TNS3, TOP3B, TOR2A, TOX4, TPRKB, TRAF7, TRIM43, TRIP13, TRMT10C, TRMT6, TRMT61A, TRNAU1AP, TRUB2, TSC22D2, TSLIG3B, TUBB4B, TUFM, TWNK, TXNRD1, UBA5, UBB, UBE2S,
UBE2V1, UBE3D, UBIAD1, UFC1, UFM1, UMPS, UNC50, UQCR10, UQCRB, USP18, UTP14A, VEZT, VOPP1, VPS16, VPS29, VPS45, VPS52, WAC, WARS2, WDR48, WFDC9, XRCC1, XRCC2, YJEFN3, YPEL1,
ZC3H4, ZNF217, ZNF322, ZNF593, ZNF687, ZNF730, ZNF91, ZNHIT1, ZRANB2

Set: HMC-1-8
